KO52
Homo sapiens, Harmonizome dataset CCLE Cell Line Gene CNV Profiles

cell line derived from haematopoietic_and_lymphoid_tissue (Cancer Cell Line Encyclopedia)

Set type: cell line
Association: gene-cell line associations by copy number variation of gene across cell lines
Measurement: copy number variation by microarray

High copy number (1038):
C2orf80, HOMER2, CROCCP2, LOC100506990, CDK11A, CDK11B, SLC35E2A, SLC18A1, EEF1DP3, USP17L7, USP17L2, FAM66D, CAGE1, FAM86B1, FAM90A2P, DEFB130A, LOC100133267, TRIM36, CPAP, NUDT15, SUCLA2, ITM2B, RB1-DT, EBPL, ARL11,
KPNA3, RCBTB1, SIAH3, ERICH6B, CBY2, KCTD4, LINC00563, SNORA31, TPT1, LINC00330, SLC25A30, COG3, LCP1, RUBCNL, RNU6-66P, CPB2, CPB2-AS1, TPT1-AS1, ZC3H13, HTR2A, ATP12A, RNF17, GTF2F2, ESD, AMER2,
PABPC3, MED4-AS1, MED4, EXOSC8, CSNK1A1L, ALG5, SUPT20H, C1QTNF9, TPTE2P6, EPHX1, LINC00462, RCBTB2, SETDB2, CYSLTR2, CAB39L, MLNR, PHF11, CDADC1, RFXAP, SUGT1P3, WBP4, CCNA1, SERTM1, NHLRC3, SMAD9,
CTAGE10P, N4BP2L1, ZAR1L, MICOS10P1, N4BP2L2-IT2, N4BP2L2, MIR4305, MTRF1, MIR5006, OR7E37P, NAA16, RGCC, VWA8-AS1, KBTBD7, VWA8, COG6, KBTBD6, AKAP11, TNFSF11, LHFPL6, FNDC3A, MAB21L1, FAM216B, LACC1, LINC00457,
CCDC122, TSC22D1-AS1, NUFIP1, GPALPP1, NRAD1, SMIM2-IT1, RNU6-67P, ZDHHC20, MICU2, SKA3, MRPL57, SAP18, LINC00424, FGF9, MIPEPP3, BASP1P1, FAM90A10, FAM90A7, SPAG11A, SOHLH2, SPART-AS1, SHISA2, RNF6, CDK8, SPART,
DCLK1, SERP2, TSC22D1, SGCG, SACS, GPR12, WASF3, LINC00327, PROSER1, STOML3, SLC46A3, LINC00332, LINC00548, TRPC4, POSTN, LINC00366, LINC00547, LINC00571, UFM1, BRCA2, MIR4499, LOC220729, ENOX1, MTUS2-AS1, SPATA13-AS1,
MIR2276, SLC7A1, SPATA13, LPAR6, MIR320D1, MIR621, SLC25A15, MRPS31, ST13P4, LATS2, XPO4, ELF1, RNU6-64P, CCDC70, TMEM272, DHRS12, WDFY2, MIR4703, PCOTH, C1QTNF9B, MTMR6, MIPEP, SPRYD7, NUP58, MIR5007,
EEF1AKMT1, MIR3613, KCNRG, TRIM13, RFC3, PDS5B, DEFB4A, NBEA, FREM2, DGKH, GJB6, MTIF3, GTF3A, MIR16-1, MIR15A, RASL11A, SNORD102, SNORA27, RPL21, DLEU1, SLC9A1, DEFB4B, MEDAG, TEX26-AS1, LINC00398,
MIR1297, TPTE2P5, RPA2, POMP, TPTE2P3, GSX1, POLR1D, LNX2, LINC00558, LINC00426, ESPNP, VPS36, CKAP2, THSD1, CNMD, SUGT1, OLFM4, UBL3, MIR759, PCDH8, TNFRSF19, DLEU7, DLEU7-AS1, RNASEH2B-AS1, GJA3,
GJB2, PIGV, ZDHHC18, SFN, IL17D, IFT88, LINC00421, ANKRD26P3, ARID1A, KL, USP12, STARD13-AS, LINC00423, RNU6-76P, UTP14C, ALG11, CRYL1, MTUS2, FAM124A, FAM76A, IFI6, PPP1R8, SCARNA1, STX12, GPATCH3,
GPN2, HSPH1, PTAFR, RNU11, GMEB1, PSPC1, PAN3-AS1, PAN3, URAD, FLT1, LINC00544, LINC00297, KATNAL1, HMGB1, USPL1, EYA1, MPHOSPH8, HNRNPA1L2, RNU6-78P, RXFP2, MRPS31P5, FOXO1, LINC00598, FAM27E5, ATP7B,
SERPINE3, MIR5693, SNORD99, SNORA61, SNHG12, SNORA16A, SNORA44, RAB42, EPSTI1, RB1, TAF12, NR0B2, SMPDL3B, FGR, DLEU2, NUDC, KDF1, XKR8, MED18, THEMIS2, PHACTR4, CCDC169, CCDC169-SOHLH2, DNAJC8, RNU6-71P,
RNASEH2B, ZMYM2, YTHDF2, ALOX5AP, CDX2, PDX1, LOC283194, GUCY1B2, INTS6, NEK3, NEK5, ATP8A2, FLT3, TRNAU1AP, ATP5F1EP2, SNHG3, RCC1, TRNP1, TENT5B, TMEM200B, SRSF4, EPB41, MIR1976, RPS6KA1, HMGN2,
ATP5IF1, SESN2, TPTE2, AHDC1, OPRD1, PRR20A, PRR20B, PRR20C, PRR20D, PRR20E, RUNX3, RNU6-52P, TUBA3C, EYA3, LINC00442, LINC00550, WDTC1, ATXN8OS, STARD13, PTPRU, RPL21P28, TEX26, HTR1D, ID3, E2F2,
CLIC4, LINC00379, CCZ1, MECR, ZMYM5, MIR18A, MIR92A1, MIR17, MIR20A, MIR19A, MIR17HG, MIR19B1, RPL11, LINC00348, ELOA, ELOA-AS1, GALE, LYPLA2, HMGCL, PITHD1, FUCA1, DHDDS, MDS2, LIN28A, HNRNPR,
MIR378F, CNR2, PCDH9-AS3, PDIK1L, LOC646471, MTFR1L, SELENON, PAQR7, AUNIP, SLC30A2, TRIM63, LDLRAP1, EXTL1, MAN1C1, PCDH9-AS2, MIR3917, STMN1, PAFAH2, SLC25A37, LOC644961, NAT8B, MATN1-AS1, MATN1, FAM110D, ZNF593,
CNKSR1, CATSPER4, SH3BGRL3, CEP85, IL22RA1, IFNLR1, NIPAL3, RCAN3AS, RCAN3, STPG1, GRHL3, MIR4684, EPHA8, LOC284632, C1QB, C1QC, C1QA, MIR4253, EPHB2, TEX46, MIR3115, TCEA3, ASAP3, KDM1A, LUZP1,
SNORA14B, ZNF436-AS1, ZNF436, TOMM20, CD52, UBXN11, CRYBG2, ANKRD20A9P, ZNF683, ALPL, IDUA, DGKQ, MACO1, SRRM1, B3GLCT, FCN3, SYTL1, CD164L2, MAP3K6, TMEM222, GPR3, PCDH20, MIR4420, LAPTM5, ZNF705B,
SYF2, WNT4, PTPRM, KLHL1, ZBTB40, DIAPH3-AS2, DIAPH3-AS1, DIAPH3, TDRD3, SRSF10, PNRC2, RAP1GAP, MIR3169, MIR3665, SCEL, FGFRL1, SLC26A1, SLITRK1, LINC00331, ACOD1, BTF3P11, PCDH17, LINC00446, GAS6-DT, USP48,
LOC100506801, ECE1, SLAIN1, GAS6, RAP2A, EDNRB, MYOM3, RNU6-69P, CEP170, PEF1, COL16A1, MON1B, FRY, NCMAP, LDC1P, SDC3, FBXL3, CLN5, MIR548AC, NDFIP2-AS1, MYCBP2-AS1, RBM26-AS1, POU4F1, OBI1, KCTD12,
FAM43B, LINC01141, CAMK2N1, MUL1, SLITRK6, MYCBP2, SNORD103C, SNORD103B, SNORD103A, SWINGN, PLA2G2F, LINC00552, GRK1, TMEM255B, GAS6-AS1, ATP4B, HP1BP3, SH2D5, KIF17, PINK1, DDOST, SERINC2, PCCA-AS1, TMTC4, LINC00333,
ALMS1P1, NKAIN1, CHAMP1, LINC01226, SNRNP40, MBNL2, TINAGL1, HCRTR1, RBM26, RNF113B, CTAGE11P, UCHL3, ZCCHC17, MIR4254, LINC00381, RHCE, PLA2G2D, PLA2G2E, OTUD3, PLA2G2A, PLA2G5, EIF4G3, LINC00347, LINC01134, TFDP1,
MIR3170, LCK, FAM229A, MARCKSL1, TSSK3, BSDC1, NDFIP2, SMIM1, GFOD3P, CCDC27, CCL4, LDLRAD2, LRRC47, DFFB, C1orf174, CEP104, LMO7DN, VWA5B1, PLA2G2C, UBXN10, PADI4, FABP3, PADI6, RCC2, LOC284661,
LRCH1, GGACT, LINC00351, SPRY2, NBPF3, KPNA6, ZIC5, ZIC2, HSPG2, IPO5, RNF186, PCCA, AKR7A2, ADGRB2, PUM1, LINC00359, SPACA7, ZBTB8B, SOX1, HDAC1, DACH1, DCDC2B, CCDC28B, EIF3I, IQCC,
FAM167B, TMEM234, MTMR9LP, TXLNA, KLHDC7A, MIR2681, CDA, CDC16, UPF3A, WRAP73, TPRG1L, LMO7, MIR4705, OR7E156P, CSMD2-AS1, HMGB4, TP73, HTR6, GRTP1, LAMP1, NBL1, CUL4A, TMCO4, DCUN1D2, SLC9D1,
IGSF21, PADI1, ACTL8, AJAP1, SLC15A1, C1orf94, STK24, GPR183, GPR18, LINC01346, MIR4689, NALCN-AS1, UBR4, DFFA, RSRP1, CORT, CENPS-CORT, CENPS, SDHB, OXGR1, SLC66A1, MIR4417, TMEM39B, ARGLU1-DT, LINC00443,
ITGBL1, MST1L, EFNB2, ARGLU1, TUBGCP3, MICOS10, MICOS10-NBL1, OBI1-AS1, TMEM50A, EMC1, AKR7A3, MRTO4, LOC100506730, TBC1D4, PADI2, KHDRBS1, FNDC5, S100PBP, METTL21C, TPP2, ABHD13, VAMP3, UTS2, MIR4695, ALDH4A1,
TAS1R2, PER3, BIVM-ERCC5, ERCC5, METTL21EP, MZT1, FGF14-AS2, FGF14-IT1, MIR551A, TEX29, ARHGEF10L, MCF2L-AS1, TSLIG1, ACOT7, MIR4306, RBP7, FKSG29, ANGPTL7, MTOR-AS1, UBAC2-AS1, MIR623, TARDBP, MASP2, UBIAD1, DIS3,
BORA, UBAC2, CIROZ, LINC00433, CPLANE2, ARHGEF19, ATP11AUN, DRAXIN, MAD2L2, FBXO2, FBXO6, DISP3, LINC00460, LINC00343, DAOA, DAOA-AS1, DOCK9, AKR7L, SPOCD1, ADPRHL1, GPR153, HES3, C1orf216, RNF207, ICMT,
RPL22, CLSPN, RBBP4, CHD5, NHSL3, ZBTB8A, YARS1, SYNC, SFPQ, ARHGEF7, PROZ, COMMD6, F10, F7, MIR3605, NCDN, KIAA0319L, DZIP1, HPCA, TMEM54, BIVM, LRTM3, TEX30, POGLUT2, LIG4,
PCID2, TNFRSF9, CLDN10-AS1, PARK7, SLC10A2, CLDN10, TRIM62, AK2, AZIN2, MIR34A, SPATA21, ERRFI1, HS6ST3, MTOR, SRM, EXOSC10, PRECSIT, ANKRD10, KIAA2013, MIR548AS, PAX7, AGTRAP, MTHFR, GPR157, PGD,
NMNAT1, CASZ1, ING1, PEX14, FBXO44, LINC00353, FARP1, CLYBL, GPR180, UGGT2, SLITRK5, ZNF362, PSMB2, TFAP2E, KCNAB2, AGO4, CAPZB, MIR4500, PHC2, ZMYM4, ZSCAN20, RNF19B, KLF12, CSMD2, PIBF1,
MYO16-AS1, MIR4500HG, NECAP2, PTP4A2, SZRD1, RNU6-53P, UBE4B, HES2, ESPN, MIR4252, CLCN6, NPPA, NPPA-AS1, NPPB, TMEM201, SLC2A5, SLC2A7, LZIC, CTNNBIP1, PADI3, DNAJC3, WASF2, FBXO42, RASA3, UQCRHL,
GJB5, GJB4, DCT, NAXD, TGDS, CARS2, SOX21, AGO1, GPC6-AS2, DMRTA2, CFAP107, PRAMEF12, TNFSF13B, IFFO2, SLC45A1, TMEM51-AS1, EPHA2, AADACL4, PRDM16-DT, ACTRT2, MIR4632, MIR4251, NOL9, PLEKHG5, TAS1R1,
TNFRSF25, ZBTB48, KLHL21, THAP3, PHF13, AADACL3, CTRC, CASP9, CELA2B, ZBTB17, CELA2A, CA6, EFHD2, SPEN, DNAJC11, NALCN, COL4A1, PLOD1, MIIP, MFN2, PRDM2, MYO16, GPX7, RAB20, ABCC4,
RNF11, C1orf185, ARHGEF16, MEGF6, GJB3, GJA4, PDPN, SRARP, DHRS3, IRS2, TNFRSF8, SLC25A34, FBLIM1, TMEM82, LOC400736, ZMYM1, TMEM35B, LOC653160, EPS15, SPEN-AS1, MFAP2, ADAMTS14, COL4A2-AS1, ORC1, PRPF38A,
CC2D1B, RNU6-48P, TEKT2, COL8A2, ADPRS, TNFRSF1B, COL4A2, AGMAT, DNAJC16, PIK3CD-AS1, CLSTN1, SHISAL2A, OSBPL9, ZYG11A, TM9SF2, AGO3, PCDH9, ZFYVE9, TTC39A, CDKN2C, PRAMEF16, COA7, ZYG11B, LRRC38, NRDC,
MIR761, TRABD2B, KLHL17, PLEKHN1, LINC00559, ATP13A2, NALF1, ZMYM6, DMRTB1, NPHP4, SLC25A3P1, CYP4A11, ATAD3A, TMEM240, FNDC10, MIB2, USP20, HES4, PERM1, TUT4, ISG15, GPC5-AS1, DDI2, LOC100130417, FGF14,
PIK3CD, ECHDC2, KLF5, MAP7D1, TRAPPC3, PODN, HSPB7, PRDM16, AURKAIP1, CYP4X1, TXNDC12, BTF3L4, KTI12, RAB3B, PRAMEF17, SLC35E2B, VPS13D, PRAMEF14, MXRA8, PRAMEF15, PRAMEF9, MMP23B, LOC148413, MRPL20, CCNL2,
SLC1A7, VWA1, ANKRD65, TMEM278, ATAD3C, ATAD3B, ENO1-AS1, ENO1, SSU72, CYP4Z2P, NOC2L, CYP4B1, ELAVL4, CYP4A22, CYP4Z1, FOXE3, FOXD2-AS1, FOXD2, CMPK1, SCP2, TAL1, PDZK1IP1, LINC00853, STIL, DLGAP3,
SMIM12, FAAHP1, PRAMEF19, LOC391003, MIR622, SLC5A9, SKINT1L, FAM131C, MAGOH, CZIB, CPT2, CLCNKB, CPTP, TAS1R3, DVL1, INTS11, PUSL1, ACAP3, CLCNKA, CROCCP3, TEX38, EFCAB14-AS1, EFCAB14, LINC00339, NDC1,
SAMD11, DNAJC15, FHAD1, H6PD, RNF223, ENTPD4, R3HCC1, TNFRSF10A-DT, LOC100507564, SCNN1D, BEND5, ATPAF1, MMP23A

Low copy number (1105):
GRAPL, PLXNA4, HNRNPK, QNG1, MIR7-1, SLC28A3, MIR2278, FBP1, FBP2, MIRLET7F1, MIRLET7A1, MIRLET7D, MIR3074, MIR24-1, MIR27B, MIR23B, SLC71A2, LINC02603, NUTM2F, NINJ1, FAM120AOS, MIR4291, BARX1, PTPDC1, SPATA31D5P,
SPATA31D4, SPATA31D3, SPATA31D1, UBQLN1, IDNK, TUT7, ISCA1, GAS1, LOC100506834, MED13, LOC100128361, SNORA84, ANKRD19P, MIR3651, BICD2, LINC00475, NOL8, FGD3, OGN, OMD, LOC100128076, DPM3, SLC50A1, EDA, FNBP1,
SUSD3, IPPK, C6, HSP90AB4P, CNPPD1, GLIDR, ARHGAP19-SLIT1, MCEE, RMI1, GKAP1, KIF27, NAA35, MIR490, MIR4468, AKR1D1, SLTM, FAM81A, GCNT3, BNIP2, FANCC, LOC100132077, DNAAF4-CCPG1, PRTG, DNAAF4, PYGO1,
ZNF169, FAM120A2P, DAAM1, LOC494127, LINC02872, CTSL, ASPN, MIR4290, GADD45G, CKS2, MIR3153, LINC01501, LOC286238, MIR4289, S1PR3, POLR2M, ENAH, TOR1AIP1, GRM8, LOC286370, OR2F1, OR2F2, ARMC10, MIR2116, CCNB2,
NAPEPLD, RPL19P12, OR6B1, MYH16, TMEM225B, ZSCAN25, TMEM130, MIR3609, ZNF655, ARPC1B, ZKSCAN5, ZNF394, ZBED8L, PDAP1, PTCD1, BUD31, BRI3, SMURF1, CDK20, LAMB1, DLD, CBLL1, SPATA31E1, CTSLP8, LOC392364,
SLC26A4-AS1, DUS4L, PRKAR2B, BAIAP2L1, ATP5MF, CPSF4, ATP5MF-PTCD1, HBP1, PNPLA8, DNAJB9, THAP5, CCDC71L, PIK3CG, LDHAL6B, LINC01004, MDFIC, LHFPL3-AS1, KMT2E-AS1, LHFPL3-AS2, PTPRN2, RNF111, KMT2E, HYAL6P, HYAL4, TMEM229A,
NDUFA5, LMOD2, ASB15, TAS2R16, FAM131B, ZYX, ST7-AS1, ST7-OT3, ST7-OT4, OR6V1, SOFU1, OR6W1P, KEL, TRPV5, TAS2R41, TAS2R60, OR9A2, CAPZA2, SPAM1, EPHB6, FEZF1, FEZF1-AS1, TAS2R40, WNT2, EPHA1,
ASZ1, TMEM139, CASP2, GSTK1, ANKRD7, CLCN1, EFCAB10, RINT1, MRPS33, PRSS37, OR9A4, CLEC5A, NDUFB2, NDUFB2-AS1, ADCK2, MKRN1, KDM7A-DT, KDM7A, CLEC2L, KLRG2, FMC1, IFT56, ZC3HAV1L, TMEM213, LOC100129148,
LUC7L2, FMC1-LUC7L2, ZC3HAV1, TRIM24, SVOPL, CAV2, ZNF280D, CAV1, GPR85, SMIM30, TMEM168, LSMEM1, MIR3666, TLE1, SEMA3E, IFRD1, OR2A25, OR2A2, OR2A12, OR2A5, OR2A14, ST7-AS2, CYREN, TMEM140, FAM180A,
MTPN, LUZP6, CALD1, AKR1B1, STRA8, BPGM, LOC154872, AKR1B10, AKR1B15, GOLM1, LOC100130880, CREB3L2, PSMC2, SLC26A5, PMPCB, DNAJC2, PODXL, GJC3, TRIM4, OR2AE1, NPTX2, NOBOX, ARHGEF34P, OR2A7, TES,
RFX7, MINDY2, FOXB1, SLC36A3, TRRAP, ZNF3, ZKSCAN1, ZSCAN21, AZGP1P1, AZGP1, CYP3A5, CYP3A7, FLJ40288, CYP3A7-CYP3A51P, FAM120A, WNK2, LRRC17, RASEF, PHF2, SPATA31C2, CTSL3P, ZNF484, MIR5692C2, CYP3A43, CYP3A4,
NFIL3, LOC100129316, SPTLC1, SECISBP2, GPR22, ZNF789, RBM28, IMPDH1, PRRT4, MGC27345, HILPDA, ROR2, AQP9, CAPN14, AUH, LINC02903, ARPC1A, KPNA7, TECPR1, WNT16, CPED1, ING3, LEP, TAS2R38, BCAP29,
SLC26A4, TSPAN12, MOXD2P, UBN2, GARIN1A, KCP, LOC100130705, ATP6V1F, PRSS58, RNA5SP244, MIR183, MIR182, MIR96, SMKR1, UBE2H, IRF5, CALU, OPN1SW, CCDC136, NRF1, CDHR3, GTF2A2, EIF3IP1, WASL, FBXL13,
SEMA6D, IQUB, TRPV6, RNF148, RNF133, CFTR, SLC26A3, SLC13A1, GCC1, FSCN3, PAX4, ARF5, SRPK2, GPC2, PVRIG, EPO, GNB2, GIGYF1, POP7, MIR129-1, TRAPPC14, GAL3ST4, CASTOR3P, STAG3, MIR4658,
LAMTOR4, PILRA, PILRB, SPDYE3, CTAGE6, SPACDR, MEPCE, PPP1R35, TSC22D4, NYAP1, ZCWPW1, PMS2P1, TFR2, PCOLCE, MOSPD3, ACTL6B, MIR593, LRRC4, ZNF800, MIR592, UFSP1, SRRT, TRIP6, EPHB4, SLC12A9,
SND1-IT1, ATXN7L1, TSPAN33, SMO, LOC407835, TPI1P2, TNPO3, TAS2R4, TAS2R5, TAS2R3, SSBP1, WEE2, DENND11, WEE2-AS1, DENND2A, KIAA1549, SLC37A3, ATP6V0A4, MIR4670, NXNL2, TEX9, MNS1, PLOD3, FIS1, ZNHIT1,
MOGAT3, CLDN15, VGF, AP1S1, NAT16, SERPINE1, ACHE, MIR4653, MUC12, TRIM56, MUC17, LOC389765, PTN, SH2B2, MIR4285, LOC100289561, SPDYE6, WDR91, STMP1, AGBL3, LINC00926, SLC35B4, POT1, STRIP2, PPP1R3A,
KLHDC10, CPA2, SSMEM1, TMEM209, CPA1, MIR335, MEST, CEP41, MESTIT1, KLF14, LOC440173, CPA5, TSGA13, COPG2, MIR29A, MIR29B1, LOC349160, ADAM10, COPS6, ORC5, ARHGEF5, CTTNBP2, CNPY4, MBLAC1, MIR3910-1,
MIR3910-2, COG5, DIRAS2, SYPL1, AHCYL2, BHLHA15, LOC728743, RARRES2, REPIN1, LINC00996, ZNF775, LRRC61, ZBED10P, GIMAP8, GIMAP7, GIMAP4, GIMAP6, GIMAP1, GIMAP5, TMEM176A, TMEM176B, GIMAP1-GIMAP5, GIMAP2, KCNH2, ABCB8,
ASIC3, TMUB1, ANXA2, SAP25, LRCH4, PCOLCE-AS1, FBXO24, TADA2A, LOC93432, FLNC, CHRM2, PTPRZ1, LAMB4, AGK, MIR153-2, ECM2, CENPP, LOC145783, FOXP2, KRABD3, ZNF467, ZNF786, SSPOP, ZNF425, ZNF783,
ZNF212, ZNF746, ZNF777, ZNF398, SLC13A4, GPR37, CPA4, ZC3HC1, ACTR3C, DGKI, CNPY1, ZNF277, SHH, INSIG1, PAXIP1-DT, HTR5A-AS1, TAF6, SHC3, AOPEP, ORAI2, LOC100630923, PRKRIP1, EN2, UNQ6494, AGFG2,
RAB19, MIR3907, CRYGN, WDR86-AS1, GBX1, WDR86, RHEB, ASB10, MIR671, ABCF2, SMARCD3, CHPF2, CNOT4, PRKAG2-AS1, LINC01003, FABP5P3, ABR, AOC1, FASTK, SIPA1L2, TLE4, MYL10, AASS, PIP, DPY19L2P2,
LOC285889, LINC00244, RNF32, RNF32-DT, TAS2R39, CADPS2, HIPK2, SND1, SAMTOR, C9orf153, C7orf33, ZNF282, LOC155060, PDIA4, MNX1, MNX1-AS1, LMBR1, DPH1, OVCA2, MIR212, MIR132, VPS13A-AS1, FOXB2, CEP78, GALNT11,
HIC1, NTRK2, CLUH, PAXIP1, PAXIP1-AS2, HTR5A, FGF1, PCA3, POLR3B, TFEC, SEMA4D, OR1G1, SPIN1, OR1A2, NUB1, OR1D2, MIR548AU, OR1A1, RFK, RPSAP9, XRCC2, OR3A1, OR3A2, SNORD91B, SNORD91A,
TSR1, SRR, MNT, SERPINF2, ATG9B, EGLN1, MIR22HG, TLCD2, WDR81, MIR22, NAMPT, DNAJB6, PSAT1, BRAF, ZNF767P, UBE3C, METTL16, VPS13A, PAFAH1B1, MIR1253, PIMREG, AIPL1, TPK1, OR1E2, OR1E1,
OR3A3, ASPA, SPATA22, C9orf40, CARNMT1, AP4M1, NEDD4, LRGUK, KCND2, LINC-PINT, TRPV3, ST7, AGAP3, RPA1, ACTR3B, OR1D4, BHLHA9, TRARG1, MIR548F4, CDK5, SLC4A2, ZFAND5, ALDH1A1, FLJ20518, GDA,
ALOX15P1, C17orf100, MIR4520-1, MIR4520-2, SLC13A5, TCF12, SCARF1, PRPF8, RILP, MIR5707, MYO1C, PITPNA-AS1, NOM1, INPP5K, VMO1, PSMB6, PLD2, C17orf107, GLTPD2, MINK1, CHRNE, TM4SF5, ENO3, INCA1, CAMTA2,
GP1BA, PFN1, RNF167, SLC25A11, SPAG7, SLC52A1, MIR595, KIF1C, PARP12, AGTPBP1, ALG14, CUL1, P2RX5, P2RX5-TAX1BP3, EMC6, TAX1BP3, GARIN1B, HASPIN, KIAA0753, TXNDC17, MED31, SHPK, ZNF594, RTN4RL1, USP6,
ZNF232, MYBBP1A, GGT6, SPNS2, GALNTL5, TRPM6, MIS12, DERL2, LOC728392, RPAIN, ATP2A3, C1QBP, LOC100506585, RABEP1, P2RX1, CAMKK1, GCOM1, MYZAP, OR3A4P, SERPINF1, MIR204, C9orf57, LOC283922, ATP6V0E2, MRM3,
CHCHD3, SLC43A2, OR1D5, CRK, PLD6, COPS3, MIEF2, SMCR8, LLGL1, FLII, ALKBH5, ZMYND15, MED11, CXCL16, ARRB2, GNAQ, TBXAS1, CTAGE15, MKLN1, CGNL1, NUP205, IARS1, PITPNM3, MGC12916, CDRT15,
RORB, NMRK1, XAF1, MIR5090, MIR4467, ALKBH4, LRWD1, POLR2J, SMYD4, LINC00689, SHANK2, KMT2C, SGSM2, BACC1, BCL6B, MIR497, RNASEK, MIR195, SLC16A11, SLC16A13, ALOX12, LOC100506713, RNASEK-C17orf49, MIR497HG, CLEC10A,
CEMIP2, PLSCR3, ASGR2, ACADVL, MIR324, ELP5, PHF23, DVL2, CTDNEP1, GABARAP, CLDN7, SLC2A4, MIR93, MIR106B, MIR25, ASGR1, YBX2, ATP6V0E2-AS1, ZNF862, NLGN2, DBIL5P, GEMIN4, TLCD3A, TMEM256-PLSCR3, TMEM256,
ABHD17B, MAMDC2-AS1, CFAP95-DT, GLOD4, PTAR1, SMC5-DT, FLCN, MED9, RASD1, SHMT1, TOP3A, PELP1, ESYT2, YWHAE, LIAT1, SMG6, RNF222, RPL26, SLC25A35, ARHGEF15, RANGRF, LOC100128288, KRABD2, TNK1, GPS2,
EIF5A, NEURL4, ACAP1, SLIT1, CTNS, LSM8, FBXO39, NUP88, ALOX12P2, NCBP3, CDRT15P1, TNFSF13, TNFSF12, TNFSF12-TNFSF13, DYNC2I1, COX10, MYO1E, SLC35G6, POLR2A, ALDH1A2, ZNF185, ANXA1, WSCD1, TMEM95, FRMD3,
DLG4, C9orf85, MPRIP, CHRNB1, SPDYE4, SPEM2, SPEM1, TMEM102, FGF11, CCDC42, VAMP2, BORCS6, MIR4521, TMEM107, CNTROB, ZBTB4, FAM3C, EPHA1-AS1, ZNF287, ZNF624, RFLNB, MFSD6L, KLF9, MIR1288, SMC5,
UBB, CENPV, ATPAF2, TRAPPC1, KCNAB3, MIR33B, SCARNA21, CHD3, LOC284023, SREBF1, SMCR5, PIGL, TMEM88, KDM6B, NAA38, CYB5D1, TOM1L2, RPL29P2, NDEL1, SCIMP, SNORD65, TRPV2, SNORD49B, SNORD49A, SNHG29,
TCAF2, NLRP1, CARD19, TEKT1, DRG2, MIR4731, EFNB3, COX10-DT, RBM33, ZFP3, PGM5-AS1, KCTD11, MCM7, PER1, AURKB, HES7, ALOX12B, MIR4314, MYH10, GUCY2D, ALOXE3, PIK3R5, DRC3, ARHGEF35, EZH2,
LIPC, PIK3R6, MYO15A, PFAS, FAM106C, ZNF468, LOC100130950, ELAC2, TBC1D28, MET, LRRC75A, PABIR1, PRKACG, GNA14, TIMM22, MEIS3P1, BANCR, ENTREP1, TCAF1, HS3ST3B1, OSTF1, SMTNL2, CYB5D2, WRAP53, LOC154761,
SNORD10, SNORA67, SNORA48, EIF4A1, SENP3-EIF4A1, SENP3, SCO1, MAGOH2P, ADPRM, MYH3, SRPX, CDRT7, ZSWIM7, ADORA2B, TMEM252, NCOR1, PRUNE2, LINC00324, CFAP52, CTC1, ANKFY1, ALOX15B, CFAP95, NT5M, GID4,
PITPNA, CUX1, EVPLL, CCDC144A, DOC2B, LOC727924, FOXO3B, ZNF286B, TBC1D26, CDRT15P2, UBE2G1, CDRT4, MYH1, TMEM220, SACK1G, MPDU1, CD68, PMP22, TTC19, ICE2, PGM5, EXOC4, MIR3183, PIRT, TMEM238L,
NRCAM, NCAPG2, GLP2R, TRIM16L, FBXW10, TVP23B, LHFPL3, KCNJ18, KCNJ12, MYH4, ZZEF1, LINC00670, CCDC144NL, TVP23C, TEKT3, TPTE2P1, DHX33, SLC47A1, KRT17P5, LOC284009, B9D1, RNF112, MIR1180, MFAP4, MAPK7,
CDRT15L2, DHRS7B, CCDC144CP, NOS3, CLEC18B, RELN, EPN2-IT1, ALOX15, EPN2-AS1, TRPV1, MYOCD, PRPSAP2, SOX15, FAM185A, TJP2, ALDH3A2, PRKAG2, ALG1L2, IFT22, LRRN3, MYH13, DNAH2, TNFRSF13B, MYH2, AKAP10,
SLC47A2, FBXW10B, DHRS7C, KRT16P3, RCVRN, NATD1, ST8SIA1, RAI1, GCNT1, LINC02693, RORA, EPN2, SLC5A10, TRPM3, HLA-DRB6, STX8, MYH8, TMEM11, SAT2, ULK2, FXN, VPS53, TMC1, USP43, HS3ST3A1,
SPNS3, VIPR2, DAPK1, ITGAE, FXR2, SHBG, TVP23C-CDRT4, RAP1GAP2, MTRNR2L6, ATP1B2, DOCK4, NTN1, ARHGAP44, SPECC1, IL1RAPL1, SYK, MAP2K3, MIR744, ZNF18, LMTK2, ALDH3A1, DNAH9, ZNF286A, LOC653486, LOC100506388,
TMEM178B, LOC339166, PRSS1, LGALS9B, ZAN
